Organism: Mus musculus
Source: singleCellBase
Tissue: Cerebella

Markers, PMID 30220501 (2):
Lbx1, Pax2

Markers, PMID 30220501 (2):
- Atoh1 (atonal bHLH transcription factor 1)
- Pax6 (paired box 6)

Cell type: Neural cells, Cerebella
Subtypes: Gabaergic interneurons; Glutamatergic neurons
Papers: A Single-Cell Transcriptional Atlas of the Developing Murine Cerebellum
